ZBTB38 (zinc finger and BTB domain containing 38)
Homo sapiens, ChEA3 tissue library, endocrine glands

Content: genes co-expressed with the factor in samples of this tissue

Co-expressed genes (300):
ZFP91, G3BP1, WDFY1, HDLBP, DESI2, ASPH, CDC42BPA, BPNT2, MYO1E, ANKRD28, SACS, PRDM10, PRKD3, SOCS6, XPOT, TMTC4, TMEM65, NTN3, SLC4A7, RP11-598P20.3, RP11-475E11.2, SP1, CUL4B, NDC1, AHNAK2,
PIGK, MTOR, PRORP, UBE3C, ADAM9, POGK, NSMAF, GPSM2, TXLNA, FLNA, ENTPD4, VCAN, STT3B, SLC39A9, IPO7, OSMR, PKM, ATP11B, AK5, SPIRE1, ITGA5, GPR180, HS3ST3A1, PCDHB12, TRIM37,
LHFPL2, APPL1, RP11-729L2.2, MPZL1, TRIO, PLEKHA8, UBA6, CTAGE7P, AGPS, EDEM3, PRKDC, EDIL3, AHCTF1, LMAN1, JAK1, SLCO4A1, EXOC5, ZNF217, MAP1B, ATP11C, DCBLD2, TMX2P1, KRT8P3, EVC, SKIC3,
LANCL1, KAZALD1, SLC38A1, NUP205, EEA1, EFR3A, POLR2M, CRIPTOP5, ENOX2, TPR, DEPDC1, CLPB, ACLY, MAPKAP1, GAPDH, POFUT4, ANAPC1, GCN1, XRN2, PTPN11, REEP3, PADI3, PTBP3, TOX2, QSER1,
MID1IP1, FAM199X, EEIG2, WDR36, DSE, RP4-657E11.10, GPR151, ASCC3, AC023271.1, LAMC1, HNRNPA1P49, CLIC4, MAK16, AC139103.1, COPA, LSM14B, CAMSAP1, AC064850.4, NCKAP1, TNPO1, ANKRD27, AP000295.9, ZMYM1, RP11-96O20.4, PDGFC,
SRGAP2D, SPCS3, EPRS1, EXOC8, ARSJ, IARS1, POLR3G, PIGN, CYFIP1, PTPN14, CEMIP2, RP5-862P8.2, SCRN1, RHOT1, CTC-471F3.5, ITGB5, MMP14, WAPL, ENO1, POLG, H3C8, H2BC4, FAT1, SLC38A2, H2BC13,
TRAM2, FBXW11, AC090094.1, FAM120A, RPL41P2, SEC23A, ATP2B1, ARMC1, BICD2, CSNK1G3, CTD-2302E22.5, ECPAS, RNF169, TTK, DDX21, GPR135, ZBTB6, EXOC4, FAF2, SLFN5, MCMBP, FBXL4, TMPO, TBC1D5, CLMP,
ANKIB1, CKAP5, AL109923.1, VPS13A, MYOF, DST, ENTPD7, ENAH, RP11-100E13.3, SLC6A6, ADO, ABHD2, POLR2B, ANKRD50, FGF2, NPC1, LYSMD3, RP11-608O8.2, TANC2, AK4, DNAJC10, FOXO3B, ARF6, UHMK1, CLIP2,
COPG1, COPB1, ANO6, PDS5A, USP24, URB1, ODAD2, POGLUT3, LINC02693, PDP1, ZNF101P2, SIRPB1, LA16C-60H5.7, TMX3, POPDC3, PICALM, PYGL, MTFR1, FKBP10, CSTF2T, RARS1, USP32, GOLIM4, ZBED4, ERLN,
ZNF800, RP4-576H24.4, NBN, ITGB1, ELK4, MED1, TRPS1, DOCK4, CPNE3, PTPN1, SEL1L, PPP2R5D, OPA1, MANEA, ADAM10, RFX7, CEP350, URB2, SIRPD, MTMR2, SLC20A1, NRAS, IL5, RP11-341D18.5, PLEC,
OSBPL8, SULT1C3, RAI14, TUBB, MAN2A1, PRPS2, NUP98, ITGA3, PKMP2, ASPM, SRPK1, USP9X, ALKBH5, FCF1P7, FAM216B, KIF20A, MTMR1, TRAPPC10, EIF2A, MAP3K7, ARL4C, LMNB1, RP1, RP11-449H3.2, DPY19L1,
NT5E, NDRG1, NRIP1, NEK7, RP11-356I18.1, CNOT1, TRIM35, TRPC1, SACK1D, AL589743.1, COG6, RALGAPB, RASSF8, RTTN, BNIP3P4, LRP12, CSE1L, SETD7, CLDN20, LNPEP, MAPK6, YBX1P7, RP11-56B16.2, CLTC, NOTCH2
